GOMF_TRANSLATION_ELONGATION_FACTOR_ACTIVITY
Homo sapiens, MSigDB 2026.2.Hs, GO molecular function

translation elongation factor activity

Exact source: GO:0003746

Members (15):
- EEF1A2 (eukaryotic translation elongation factor 1 alpha 2)
- EEF1D (eukaryotic translation elongation factor 1 delta)
- EIF5AL1 (eukaryotic translation initiation factor 5A like 1)
- GFM1 (G elongation factor mitochondrial 1)
- GTPBP1 (GTP binding protein 1)
- EEF1A1P5 (eukaryotic translation elongation factor 1 alpha 1 pseudogene 5)
- EIF5A2 (eukaryotic translation initiation factor 5A2)
- EEF1A1 (eukaryotic translation elongation factor 1 alpha 1)
- EIF5A (eukaryotic translation initiation factor 5A)
- EEF2 (eukaryotic translation elongation factor 2)
- EEFSEC (eukaryotic elongation factor, selenocysteine-tRNA specific)
- TUFM (Tu translation elongation factor, mitochondrial)
- TSFM (Ts translation elongation factor, mitochondrial)
- EEF1B2 (eukaryotic translation elongation factor 1 beta 2)
- EEF1G (eukaryotic translation elongation factor 1 gamma)
